positive regulation of white fat cell proliferation
Mus musculus, Gene Ontology annotations

Any process that activates or increases the rate or extent of white fat cell proliferation.

Identifier: GO:0070352
Synonyms: positive regulation of white adipocyte proliferation; positive regulation of white adipose cell proliferation; up regulation of white fat cell proliferation; up-regulation of white fat cell proliferation; upregulation of white fat cell proliferation
Parent terms: is a positive regulation of fat cell proliferation; is a regulation of white fat cell proliferation
Regulates: positively regulates white fat cell proliferation
Aspect: biological process
Evidence codes: IEA electronic annotation; IMP mutant phenotype; ISO sequence orthology

Genes annotated directly (2):
- Vstm2a (V-set and transmembrane domain containing 2A): involved in, IMP PMID:28052263; IEA; ISO
- Fgf10 (fibroblast growth factor 10): acts upstream of or within, IMP (positively regulates white fat cell proliferation) PMID:15130516
